external side of plasma membrane
Candida tropicalis MYA-3404, Gene Ontology annotations

The leaflet of the plasma membrane that faces the extracellular side of the cell, including any protein embedded in, attached to, or peripherally associated with it.

Identifier: GO:0009897
Synonyms: external leaflet of plasma membrane; outer surface of cytoplasmic membrane
Parent terms: is a side of membrane; part of plasma membrane; part of cell surface
Aspect: cellular component
Evidence codes: IEA electronic annotation

Genes annotated directly (1):
- PGK1 (phosphoglycerate kinase): located in, IEA
